F8A3
Homo sapiens, miEAA, NPInter mature

microRNAs (10):
hsa-miR-1262 hsa-miR-1234-3p hsa-miR-134-5p hsa-miR-452-3p hsa-miR-661 hsa-miR-3118 hsa-miR-224-3p hsa-miR-3136-5p hsa-miR-194-5p hsa-miR-2355-5p
